iModulon: HypR iModulon
Species: Pseudomonas aeruginosa PAO1
Database: iModulonDB, dataset precise364
Regulator: HypR or NorR
Function: Redox-sensing
Category: Amino Acid and Nucleotide Biosynthesis
Overlap with the known regulon: precision 100%, recall 75%
Method: independent component analysis of an RNA expression compendium
Expression variance explained: 0.23%

Member genes:
- PA1253: semialdehyde dehydrogenase [Energy production and conversion]
- PA1254: dihydrodipicolinate synthetase [Amino acid transport and metabolism]
- PA1255: trans-3-hydroxy-L-proline dehydratase [Amino acid transport and metabolism]
- PA1256: amino acid ABC transporter ATP binding protein [Amino acid transport and metabolism]
- PA1257: amino acid ABC transporter permease [Amino acid transport and metabolism]
- PA1258: ABC transporter permease [Amino acid transport and metabolism]
- PA1259: hypothetical protein [Function unknown]
- PA1260: amino acid ABC transporter substrate-binding protein [Amino acid transport and metabolism]
- fhp (PA2664): flavohemoprotein [Energy production and conversion]
